# G protein-coupled neurotransmitter receptor activity

Organism: Danio rerio
Source: Gene Ontology annotations
Aspect: molecular function
Evidence codes: IBA biological aspect of ancestor

Combining with a neurotransmitter and transmitting the signal across the membrane by activating an associated G-protein; promotes the exchange of GDP for GTP on the alpha subunit of a heterotrimeric G-protein complex.

Genes annotated directly (1):
- kctd12b (potassium channel tetramerisation domain containing 12b): enables, IBA

Further genes annotated to more specific terms (8):
- chrm3a (cholinergic receptor, muscarinic 3a)
- chrm3b (cholinergic receptor, muscarinic 3b)
- chrm2b (cholinergic receptor, muscarinic 2b)
- chrm4b (cholinergic receptor, muscarinic 4b)
- chrm4a (cholinergic receptor, muscarinic 4a)
- chrm5b (cholinergic receptor, muscarinic 5b)
- chrm5a (cholinergic receptor, muscarinic 5a)
- chrm1a (cholinergic receptor, muscarinic 1a)

Identifier: GO:0099528
Synonyms: G-protein coupled neurotransmitter receptor activity
Parent terms: is a G protein-coupled receptor activity; is a neurotransmitter receptor activity
Child terms with annotated genes: G protein-coupled acetylcholine receptor activity (8)
